Gene set: Warburg Sjo Fledelius Syndrome
Species: Homo sapiens
Database: Harmonizome dataset DisGeNET Gene-Disease Associations
Link: https://www.disgenet.org/browser/0/1/0/C1838625
Set type: disease
Association: gene-disease associations curated from genetic association studies
Measurement: genetic association by data aggregation from genome-wide association and other genetic association studies

Genes (16):
- RASA1 (RAS p21 protein activator 1)
- ABL1 (ABL proto-oncogene 1, non-receptor tyrosine kinase)
- NOLC1 (nucleolar and coiled-body phosphoprotein 1)
- RBL2 (RB transcriptional corepressor like 2)
- RAB3GAP1 (RAB3 GTPase activating protein catalytic subunit 1)
- TBC1D20 (TBC1 domain family member 20)
- ZRANB3 (zinc finger RANBP2-type containing 3)
- RAB3GAP2 (RAB3 GTPase activating non-catalytic protein subunit 2)
- RAB7A (RAB7A, member RAS oncogene family)
- ANPEP (alanyl aminopeptidase, membrane)
- CTR9 (CTR9 component of Paf1/RNA polymerase II complex)
- CHAF1A (chromatin assembly factor 1 subunit A)
- PIK3R4 (phosphoinositide-3-kinase regulatory subunit 4)
- RAB18 (RAB18, member RAS oncogene family)
- ELP1 (elongator acetyltransferase complex subunit 1)
- RAB7B (RAB7B, member RAS oncogene family)
